Cell type: Cancer stem cell, Lung, Non-Small Cell Lung Cancer
Species: Homo sapiens
Database: CellMarker 2.0
Papers: The combination of stem cell markers CD133 and ABCG2 predicts relapse in stage I non-small cell lung carcinomas. Medical oncology (Northwood, London, England) 2010 (PMID 20717756) | Prognostic impact of cancer stem cell-related markers in non-small cell lung cancer patients treated with induction chemoradiotherapy. Lung cancer (Amsterdam, Netherlands) 2012 (PMID 22387005) | Proline-rich tyrosine kinase 2 and its phosphorylated form pY881 are novel prognostic markers for non-small-cell lung cancer progression and patients' overall survival. British journal of cancer 2013 (PMID 23922106) | Putative stem cell markers in non-small-cell lung cancer: a clinicopathologic characterization. Journal of thoracic oncology : official publication of the International Association for the Study of Lung Cancer 2013 (PMID 24346092) | NLK functions to maintain proliferation and stemness of NSCLC and is a target of metformin. Journal of hematology & oncology 2015 (PMID 26503334) | A potentially functional polymorphism in ABCG2 predicts clinical outcome of non-small cell lung cancer in a Chinese population. The pharmacogenomics journal 2016 (PMID 26951883) | Oct4 plays a crucial role in the maintenance of gefitinib-resistant lung cancer stem cells. Biochemical and biophysical research communications 2016 (PMID 26996130) | CXCR4 is involved in CD133-induced EMT in non-small cell lung cancer. International journal of oncology 2016 (PMID 28000861)
Tissue: Lung
Condition: Non-Small Cell Lung Cancer

Marker genes (19):
- ABCG2 (ATP binding cassette subfamily G member 2 (JR blood group)): experiment (PMID 20717756, 22387005, 23922106, 26951883, 28846189)
- ABCG5 (ATP binding cassette subfamily G member 5): experiment (PMID 24346092)
- ALCAM (activated leukocyte cell adhesion molecule): reported as CD166; experiment (PMID 24346092, 29845263)
- ALDH1A1 (aldehyde dehydrogenase 1 family member A1): reported as ALDH1; experiment (PMID 22387005, 24346092)
- ALDHA1: experiment (PMID 23922106)
- BMI1 (BMI1 proto-oncogene, polycomb ring finger): experiment (PMID 22387005, 23922106)
- CD24 (CD24 molecule): experiment (PMID 24346092)
- CD44 (CD44 molecule (IN blood group)): experiment (PMID 24346092, 28846189, 29845263)
- CD44v: experiment (PMID 28667792)
- EPCAM (epithelial cell adhesion molecule): experiment (PMID 29845263)
- FLOT2 (flotillin 2): reported as ESA; experiment (PMID 24346092)
- KIT (KIT proto-oncogene, receptor tyrosine kinase): reported as CD117; experiment (PMID 26951883)
- KLF4 (KLF transcription factor 4): experiment (PMID 26503334)
- MYC (MYC proto-oncogene, bHLH transcription factor): reported as c-Myc; experiment (PMID 26503334)
- NANOG (Nanog homeobox): experiment (PMID 26503334)
- Nestin: experiment (PMID 24346092)
- POU5F1 (POU class 5 homeobox 1): reported as OCT4; experiment (PMID 24346092)
- PROM1 (prominin 1): reported as CD133; experiment (PMID 20717756, 22387005, 24346092, 26503334, 26951883, 26996130, 28000861)
- SOX2 (SRY-box transcription factor 2): experiment (PMID 24346092)
